Organism: Homo sapiens
Source: Harmonizome dataset DisGeNET Gene-Phenotype Associations
Set type: phenotype
Association: gene-phenotype associations curated from genetic association studies
Measurement: genetic association by data aggregation from genome-wide association and other genetic association studies

Genes (402):
ABCA7, ACE, ACHE, ACKR3, ACSF3, ACTB, ADA, ADA2, ADIPOQ, ADIPOR1, ADRA1A, ADRA2B, AFG3L2, AGER, AGT, AGTR1, AHR, AHSA1, AIMP2, AKT1, AKT2, ALDH18A1, ALOX5, APC, APLN,
APMAP, APOE, APP, ARHGAP32, ARID3B, ARSA, ATF4, ATN1, ATP2A1, ATXN1, ATXN3, BACE1, BCHE, BCL2, BDNF, BECN1, BMP1, BMPR1A, BRCA2, BRS3, BTG3, C3AR1, C4A, C5AR1, C9orf72,
CADM1, CALB1, CALML5, CAMK4, CAMTA1, CAPN1, CASP1, CASP3, CASP6, CAT, CCHCR1, CCL3, CCND1, CCR1, CDH1, CDK5, CDK5R1, CDKL5, CFD, CFP, CHAT, CHI3L1, CHMP2B, CHRNA4, CHRNB2,
CLOCK, CLU, CNR1, CNR2, COMT, COPS5, CP, CPA1, CPLX1, CPLX2, CREB1, CRK, CRTC1, CSF1R, CSF2, CSF3, CSN2, CTNNB1, CTSB, CX3CL1, CX3CR1, CXCL8, CXCR6, CYBB, CYP19A1,
DAPK1, DKK1, DLG4, DNMT1, DPYSL2, DYRK1A, ECM1, EDNRA, EGR1, EHMT1, EIF2AK2, EIF2B1, EIF2B2, EIF2B3, EIF2B4, EIF2B5, ENTPD1, EPCAM, EPHB2, EPO, ERAP1, ESR1, ESR2, EZH2, FAN1,
FANCD2, FAS, FGF14, FKBP5, FLVCR1, FMR1, FNDC5, FTMT, FYN, GABPA, GAD1, GAL, GCG, GFAP, GJA1, GLP1R, GLUL, GNE, GPR42, GPT, GPX1, GRAP2, GRIA1, GRIN2B, GRM2,
GRM5, GRN, GRP, GSK3B, GSTK1, GSTM1, GSTO1, GSTT1, HCRT, HDAC2, HDAC4, HEATR3, HLA-B, HLA-DQB1, HMGB1, HNF4A, HOMER1, HTR2A, HTR6, IDE, IFNB1, IFNG, IGF1, IGFBP7, IGSF6,
IL10, IL12A, IL17A, IL1A, IL1B, IL23R, IL4, IL6, INPPL1, INSR, IRAK1, IRS1, ITGAM, ITGB2, ITPR1, JPH3, KAT5, KCNA1, KCNIP3, KCNK10, KCNK2, KCNQ2, KCNQ3, KIF17, KLF9,
KLK8, KLRC4, KMT2A, KRAS, LAG3, LAMC2, LCN2, LEP, LGALS1, LGALS3, LGI1, LOC105371045, LPAR2, LRBA, LRG1, MAOB, MAP2, MAP2K7, MAPK1, MAPK14, MAPK3, MAPK8, MAPT, MCIDAS, MECP2,
MEFV, MLH1, MLH3, MME, MSH2, MSH6, MT-CO1, MT-CO2, MT-CO3, MT-ND1, MT-ND4, MT-ND5, MT-ND6, MYD88, MYORG, NDRG2, NFE2L2, NGF, NGFR, NLRC4, NMU, NOTCH3, NPY, NR3C1, NR3C2,
NRGN, NT5E, NTF3, NTN1, NUCB2, OGA, OPN5, OPRM1, PAEP, PAH, PAM, PARP1, PCSK1, PDE1B, PDE5A, PDGFB, PDGFRB, PDK1, PGPEP1, PIK3CA, PIK3CB, PIK3CD, PIK3CG, PINK1, PKM,
PLA2G4A, PLA2G6, PLAT, PLXNA4, PMS1, PMS2, POLDIP2, POLG, POMC, PPARD, PPARG, PPARGC1A, PPM1K, PPP5C, PPT1, PRCP, PRKAA1, PRKAA2, PRKAB1, PRKAR1B, PRKCA, PRKCB, PRKCD, PRKCG, PRKG1,
PRLH, PRNP, PROP1, PROS1, PRRT2, PSAP, PSEN1, PSEN2, PTGS1, PTGS2, PTK2B, PTPN5, PVALB, QPCT, RAC1, RACK1, RAP1GDS1, RARRES2, REEP2, RELN, REM1, RIPK1, RNF19A, RNF34, RPS20,
S100A1, S100A9, S100B, SCN2A, SCN8A, SDHD, SELENBP1, SEMA4A, SHBG, SIM1, SIRT1, SLC17A5, SLC20A2, SLC25A13, SLC25A27, SLC29A1, SLC30A3, SLC6A4, SLC8A3, SLCO6A1, SMUG1, SNCA, SNX6, SOD1, SORL1,
SORT1, SPAST, SPG7, SPRR2A, SQSTM1, SSTR4, ST3GAL4, STAT1, STAT3, STAT4, STH, STUB1, SUCLA2, SV2A, SYNM, SYP, TAC1, TARDBP, TCN1, TERT, TFAM, TGFBR2, TH, TIAM1, TLR2,
TLR4, TMED9, TMEM106B, TMX1, TNF, TOMM40, TPPP, TREM2, TRIM72, TRPM2, TRPV1, TTBK1, TTC3, TUBA4A, TWNK, TYROBP, UBAC2, UGT1A1, VAMP1, VCP, VGF, VPS13A, WDHD1, WNT1, WWC1,
XPR1, ZGLP1

Set: Forgetful
Link: https://www.disgenet.org/browser/0/1/0/C0542476
